protein tag activity
Bos taurus, Gene Ontology annotations

A molecular function exhibited by a protein that is covalently attached (AKA tagged or conjugated) to another protein where it acts as a marker, recognized by the cellular apparatus to target the tagged protein for some cellular process such as modification, sequestration, transport or degradation.

Identifier: GO:0031386
Synonyms: protein tag; ubiquitin-like protein modifier
Parent terms: is a molecular tag activity
Aspect: molecular function
Evidence codes: IBA biological aspect of ancestor; IEA electronic annotation

Genes annotated directly (1):
- ISG15 (ISG15 ubiquitin like modifier): enables, IBA; IEA

Genes annotated directly: enables, IBA (18):
SUMO1 SUMO2 UBB LOC107132228 E1BJ64 A0A3Q1M2W5 UBA52 LOC101906855 URM1 A0A3Q1M9G8 ATG12 UBC SUMO3 UBL5 F1MBW4 LOC112445052 NEDD8 RPS27A
